Organism: Schizosaccharomyces pombe
Source: PomBase single-locus phenotype annotations

Genes whose perturbation gives this phenotype (1):
- swi6 (heterochromatin (HP1) family chromodomain protein Swi6): swi6-KR25A+SV40NLS (fusion_or_chimera, Not assayed or wild type, transcript expression level) PMID:26438724

Phenotype: decreased protein exchange at subtelomeric heterochromatin
A cellular process phenotype observed in the vegetative growth phase of the life cycle in which the movement of a protein in cis and trans between heterochromatin domains occurs to a lower extent than normal in regions of subtelomeric heterochromatin.
Identifier: FYPO:0006370
Synonyms: decreased protein exchange at subtelomeric heterochromatin during vegetative growth; decreased protein motility on subtelomeric heterochromatin; reduced protein exchange at subtelomeric heterochromatin
Parent terms: is a abnormal protein localization during vegetative growth; is a abnormal chromatin organization during vegetative growth; is a abnormal dynamic protein localization pattern
